COMPARTMENTS Curated Protein Localization Evidence Scores 2025
Organism: Homo sapiens
Source: Harmonizome
Protein subcellular localization evidence scores by manual literature curation

DHX29, EIF1AX, EIF1, EIF1B, EIF3H (Eukaryotic 43S preinitiation complex; A protein complex composed of the 40S ribosomal subunit plus eIF1A, eIF3, and eIF2-GTP-bound methionyl-initiator methionine tRNA. (Gene Ontology, GO_0016282))
VPS39, VPS41 (Lysosomal HOPS complex)
GNPTG (UDP-N-acetylglucosamine-lysosomal-enzyme N-acetylglucosaminephosphotransferase complex; A protein complex that possesses UDP-N-acetylglucosamine-lysosomal-enzyme N-acetylglucosaminephosphotransferase activity; the bovine complex contains disulfide-linked homodimers of 166- and 51-kDa subunits and two identical, noncovalently associated 56-kDa subunits. (Gene Ontology, GO_0070622))
CCDC78, CDC20B, SASS6, PLK4, CEP152, DEUP1 (Deuterosome; A spherical, electron dense, cytoplasmic structure that is involved in de novo assembly of centrioles. (Gene Ontology, GO_0098536))
CTPS1, TNK2, CTPS2 (Cytoophidium; A subcellular filamentary structure where CTP synthase is compartmentalized in a range of organisms including bacteria, yeast, fruit fly, rat and human. (Gene Ontology, GO_0097268))
STRC, CDC14A, DCDC2, GRXCR1, KNCN, MKKS (Kinocilium; A nonmotile primary cilium that is found at the apical surface of auditory receptor cells. The kinocilium is surrounded by actin-based stereocilia. (Gene Ontology, GO_0060091))
ANKFY1, MMP14, CARMIL1, CARMIL2, APPL1, APPL2 (Macropinosome; A membrane-bounded, uncoated intracellular vesicle formed by the process of macropinocytosis. (Gene Ontology, GO_0044354))
PPFIA3 (Epididymosome)
CEP192, PLK4, CEP152 (Procentriole)
PRKD2, PKD1 (Migrasome)
BAZ1A, SMARCA5, CHRAC1, POLE3 (CHRAC; An ISWI complex that contains an ATPase subunit of the ISWI family (SNF2H in mammals, Isw2 in S. cerevisiae), an ACF1 homolog, and additional small histone fold subunits (generally two of these, but Xenopus has only one and some additional non-conserved subunits). CHRAC plays roles in the regulation of RNA polymerase II transcription and in DNA replication and repair. (Gene Ontology, GO_0008623))
MAPT, THY1, MYO1D, ROBO2, CNTNAP2, SPTBN1 (Axolemma; The portion of the plasma membrane surrounding an axon; it is a specialized trilaminar random mosaic of protein molecules floating within a fluid matrix of highly mobile phospholipid molecules, 7-8 nm in thickness. (Gene Ontology, GO_0030673))
DEFB106A, DEFB106B, DEFB1, PPFIA3 (Microvesicle)
CRHBP (Varicosity; Non-terminal inflated portion of the axon, containing the specialized apparatus necessary to release neurotransmitters. (Gene Ontology, GO_0043196))
SALL1, MBD5, MBD6, FMR1, SOX30, TINF2 (Chromocenter; A region in which centric, heterochromatic portions of one or more chromosomes form a compact structure. (Gene Ontology, GO_0010369))
ITGB4, DST, COL17A1, EPPK1, PLEC, ERBIN (Hemidesmosome; A cell-substrate junction that forms a point of contact between the basal surface of epithelial cells and the basal lamina. Morphologically resembles desmosomes; attached to intermediate filaments. (Gene Ontology, GO_0030056))
APAF1, CASP9, CYCS (Apoptosome; A multisubunit protein complex involved in the signaling phase of the apoptotic process. In mammals it is typically composed of seven Apaf-1 subunits bound to cytochrome c and caspase-9. A similar complex to promote apoptosis is formed from homologous gene products in other eukaryotic organisms. (Gene Ontology, GO_0043293))
ULK1, EMC6, ATG14, ZFYVE1 (Omegasome; Omega-shaped (as in the Greek capital letter) intracellular membrane-bounded organelle enriched in phosphatidylinositol 3-phosphate and dynamically connected to the endoplasmic reticulum. Omegasomes are the first step of the formation of autophagic vacuoles via the pre-autophagosomal structures. (Gene Ontology, GO_1990462))
FSCN1, SDC3, PROM2 (Microspike; A dynamic, actin-rich projection extending from the surface of a migrating animal cell. (Gene Ontology, GO_0044393))
MAEL, DDX4, TDRKH, TDRD9, PIWIL4 (piP-body; A P granule that contains the PIWIL4-TDRD9 module, a set of proteins that act in the secondary piRNA pathway. (Gene Ontology, GO_0071547))
MPEG1, PLA2G5, ADAM8, NCF2, NCF1, NCF4 (Phagolysosome; A membrane-bounded intracellular vesicle formed by maturation of an early phagosome following the ingestion of particulate material by phagocytosis; during maturation, phagosomes acquire markers of late endosomes and lysosomes. (Gene Ontology, GO_0032010))
TLR2, TLR1 (Toll-like receptor 1-Toll-like receptor 2 protein complex; A heterodimeric protein complex containing Toll-like receptor 1 (TLR1) and Toll-like receptor 2 (TLR2). (Gene Ontology, GO_0035354))
SERPINA5 (Protein C inhibitor-thrombin complex; A heterodimeric protein complex that contains protein C inhibitor (SERPINA5) and thrombin (F2); formation of the complex inhibits the serine protease activity of thrombin. (Gene Ontology, GO_0036028))
TLR2, TLR6 (Toll-like receptor 2-Toll-like receptor 6 protein complex; A heterodimeric protein complex containing Toll-like receptor 2 (TLR2) and Toll-like receptor 6 (TLR6). (Gene Ontology, GO_0035355))
POLG2, POLGARF (Gamma DNA polymerase complex; A DNA polymerase complex consisting of a large subunit, responsible for the catalytic activities, and a small accessory subunit. Functions in the replication and repair of mitochondrial DNA. (Gene Ontology, GO_0005760))
TENT2, ZNFX1 (Nuclear RNA-directed RNA polymerase complex; A complex required for RNAi mediated heterochromatin assembly. In S. pombe this contains RNA-directed RNA polymerase, a putative helicase and a protein containing a pap25 associated domain. (Gene Ontology, GO_0031380))
ANKFY1, MMP14, CARMIL1, CARMIL2, APPL1, APPL2 (Pinosome; A membrane-bounded, uncoated intracellular vesicle formed by the process of pinocytosis. (Gene Ontology, GO_0044352))
